# muscle system morphology variant WBPhenotype:0000603

Organism: Caenorhabditis elegans
Source: WormEnrichr library Phenotypes WormBase 2018
Set type: genes associated with a phenotype

Genes (9):
unc-89, mau-5, mau-3, unc-95, rnf-5, unc-94, unc-93, atn-1, ten-1
